# Low Vision

Organism: Homo sapiens
Source: Enrichr library DisGeNET
Set type: genes associated with a disease
Resource: https://www.disgenet.org

Genes (260):
PAX6, PEX14, RPGRIP1L, CKAP2L, SALL4, PEX6, CEP290, CRX, NPHP4, ARNT2, AHI1, POLA1, COL11A1, SLC4A11, CLRN1, ERCC6, MTRFR, RGS9BP, PEX2, LRRK2, ABCA4, FKRP, PRPH2, TIMP3, PDE6A,
MIR184, CASK, NEU1, CLIP2, IBA57, OPN1MW, HARS1, SDHD, PEX10, FKTN, PRPS1, MFSD8, VPS13B, POMK, B3GALNT2, GJB6, NRL, PEX26, CNGA3, TFPI, POMT1, CRYAA, RBP4, GTF2IRD1, MC1R,
PORCN, IQCB1, GMPPB, TIMM8A, ARX, CERKL, LRPAP1, IMPG1, NPHP1, BLOC1S3, NPHP3, KCNJ13, GJA1, SPG11, CC2D2A, TYR, TMEM216, MBD5, COQ7, TTR, SLC18A2, INVS, LCA5, TUBGCP4, EFEMP1,
PEX7, NR2E3, PEX16, SDHAF1, PTPN22, LIMK1, RLBP1, PCARE, SYN3, GPR143, OAT, ELOVL4, CACNA1F, CLN5, TMEM67, OCRL, SLC24A5, POLR1C, PLK4, GNAT2, PRNP, GRN, GJB2, SUCLA2, RFT1,
RIMS1, YME1L1, AAAS, TSEN34, AP3B1, PDE6C, NR2F1, CNNM4, TNFSF11, BBS12, CHM, RMRP, ANTXR1, RGR, RGS9, TGFBI, MFRP, ERCC5, BDNF, MMACHC, AIRE, ADAM9, PEX19, CACNA2D4, ALG2,
TREX1, CNGB3, GDF6, BAZ1B, SUMF1, GLRX5, ERCC1, WT1, DDI2, FSCN2, SMG9, SDCCAG8, TSFM, GDF3, OPA1, FGFR1, GUCA1A, NUS1, FAS, PEX13, DTNBP1, COL18A1, GTF2I, OPA3, PEX11B,
TBL2, HSD17B4, WDR19, AIPL1, FBN2, TUB, POMT2, MITF, PHF6, SNX10, SDHA, SLC38A8, FH, PLA2G6, POLR1D, GPR179, SMARCB1, GMPPA, VHL, PROKR2, HSPG2, ARID1A, AP3D1, IDH3B, ATF6,
PLOD1, ERCC2, SOX3, MECR, TRAPPC11, OTX2, PHYH, TCOF1, IMPG2, SNRNP200, FGFR2, TMEM126A, ABCA1, RBP3, NOTCH3, PEX5, COL17A1, PEX1, PAX2, TCIRG1, RPGR, HPS3, LAMP2, AIMP1, SLC45A2,
SOX2, CLCN7, PEX3, TUBGCP6, ADNP, PDE6H, HESX1, SH3BP2, ARID1B, RPGRIP1, TACSTD2, PEX12, LARGE1, TULP1, IFT54, LAMB2, CRB1, ACO2, TENM3, ADA, SFXN4, PEPD, EARS2, SALL2, BEST1,
ITPR1, POMGNT1, POC1B, AMACR, RPE65, TWIST2, OCA2, ZFYVE26, PHOX2A, MFF, CTNS, LYST, RFC2, EXOSC8, SAG, PIGT, PRIMPOL, IMPDH1, GUCA1B, INPP5E, MICOS13, ABCC6, ERCC4, ELN, PRPF6,
CABP4, CRYGC, IGBP1, IKBKG, USH2A, TTC8, OPN1LW, NHS, CEP164, PIEZO2
